Cell type: Glial cell, Gastrointestinal tract
Species: Homo sapiens
Database: CellMarker 2.0
Cell Ontology: CL:0000125
Papers: Dysregulation of the NRG1/ERBB pathway causes a developmental disorder with gastrointestinal dysmotility in humans. The Journal of clinical investigation 2021 (PMID 33497358)
Tissue: Gastrointestinal tract
Condition: normal

Marker genes (1):
- S100A1 (S100 calcium binding protein A1): reported as S100; experiment (PMID 33497358)
